neurodegeneration with ataxia, dystonia, and gaze palsy, childhood-onset
Danio rerio, Alliance of Genome Resources disease annotations

A neurodegenerative disease that is characterized by onset of gait ataxia, cognitive decline, and gaze palsy in the first or second decades and that has material basis in homozygous mutation in the SQSTM1 gene on chromosome 5q35.

Identifier: DOID:0081364
Synonyms: NADGP
Parent terms: is a neurodegenerative disease
Evidence codes: IEA electronic annotation

Associated genes (1):
- sqstm1 (sequestosome 1): implicated via orthology, IEA based on SQSTM1 (Hsa), ref(2)P (Dme)
